regulation of MAPK cascade (GO:0043408)
Drosophila melanogaster, FlyEnrichr library GO Biological Process GeneRIF

Set type: genes linked to the term through PubMed papers that mention both

Genes (14):
cindr dpp bsk Snr1 Cul4 Ets21C Myc cno scrib esg mol Rab5 Jarid2 Atf3
